triglyceride biosynthetic process
Schizosaccharomyces pombe, Gene Ontology annotations

The chemical reactions and pathways resulting in the formation of a triglyceride, any triester of glycerol.

Identifier: GO:0019432
Synonyms: triacylglycerol biosynthesis; triacylglycerol biosynthetic process; triglyceride anabolism; triglyceride biosynthesis; triglyceride formation; triglyceride synthesis
Parent terms: is a triglyceride metabolic process; is a acylglycerol biosynthetic process
Aspect: biological process
Evidence codes: IBA biological aspect of ancestor; IEA electronic annotation; IGI genetic interaction; IMP mutant phenotype; ISO sequence orthology

Genes annotated directly (4):
- plh1 (phospholipid--diacylglycerol acyltransferase Plh1): involved in, IMP PMID:12963726; IBA; IEA
- vps66 (acyltransferase): involved in, ISO
- dga1 (diacylglycerol O-acyltransferase Dga1): involved in, IGI with plh1 PMID:12963726; IMP PMID:12963726; IBA; IEA
- ned1 (lipin, phosphatidate phosphatase Ned1): involved in, IBA
